# abnormal alveolocapillary membrane morphology

Organism: Mus musculus
Source: Mouse Genome Informatics, Mammalian Phenotype annotations of single-gene genotypes

any structural anomaly of the membrane between the capillary blood and alveolar air, comprised of the alveolar epithelium and the capillary epithelium and their adherent basement membranes and epithelial cell cytoplasm

Genes whose perturbation gives this phenotype (2):
- Cux1 (cut-like homeobox 1): Cux1<tm1Mbu>/Cux1<tm1Mbu> PMID:11544187
- Nr3c1 (nuclear receptor subfamily 3, group C, member 1): Nr3c1<tm1Gsc>/Nr3c1<tm1Gsc> PMID:14578211

Identifier: MP:0002324
Synonyms: abnormal alveolar-capillary barrier morphology; abnormal alveolar-capillary membrane morphology; abnormal alveolocapillary barrier morphology; abnormal blood-air barrier morphology; abnormal blood-gas barrier morphology
Parent terms: is a abnormal pulmonary interalveolar septum morphology
